miR-126-3p.1 (seed CGUACCG)
Homo sapiens, TargetScanHuman 8.0

Members: hsa-miR-126-3p.1 UCGUACCGUGAGUAAUAAUGCG

Method: default predictions from seed matches in 3' UTRs; a lower score predicts stronger repression

Cumulative weighted context++ score -0.4 or lower (9):
- PLXNB2 (plexin B2)
- SLC7A5 (solute carrier family 7 member 5)
- PLK2 (polo like kinase 2)
- ADAM9 (ADAM metallopeptidase domain 9)
- HERPUD1 (homocysteine inducible ER protein with ubiquitin like domain 1)
- KANK2 (KN motif and ankyrin repeat domains 2)
- FBXO33 (F-box protein 33)
- RGS3 (regulator of G protein signaling 3)
- SPRED1 (sprouty related EVH1 domain containing 1)

Score from -0.4 to -0.2 (16):
- AKAP13 (A-kinase anchoring protein 13)
- BAK1 (BCL2 antagonist/killer 1)
- CAMSAP1 (calmodulin regulated spectrin associated protein 1)
- CRK (CRK proto-oncogene, adaptor protein)
- DIP2C (DIP2 acetate--CoA ligase C (putative))
- EFHD2 (EF-hand domain family member D2)
- EGFL7 (EGF like domain multiple 7)
- GBP2 (guanylate binding protein 2)
- GNA13 (G protein subunit alpha 13)
- IRS1 (insulin receptor substrate 1)
- ITGA6 (integrin subunit alpha 6)
- PCDH7 (protocadherin 7)
- PEX5 (peroxisomal biogenesis factor 5)
- SDC2 (syndecan 2)
- TRAF7 (TNF receptor associated factor 7)
- TRIM46 (tripartite motif containing 46)

Score weaker than -0.2, or not scored (3):
- LRP6 (LDL receptor related protein 6)
- PTPN9 (protein tyrosine phosphatase non-receptor type 9)
- SAMD14 (sterile alpha motif domain containing 14)
